# histone H4K20me methyltransferase activity

Organism: Xenopus tropicalis
Source: Gene Ontology annotations
Aspect: molecular function
Evidence codes: IEA electronic annotation

Catalysis of the reaction: N(6)-methyl-L-lysyl(20)-[histone H4] + S-adenosyl-L-methionine = H+ + N(6),N(6)-dimethyl-L-lysyl(20)-[histone H4] + S-adenosyl-L-homocysteine. This reaction is the addition of a methyl group to the monomethylated lysine residue at position 20 of histone H4, producing H4K20me2.

Genes annotated directly (2):
- kmt5b (lysine methyltransferase 5B): enables, IEA
- kmt5c (lysine (K)-specific methyltransferase 5C): enables, IEA

Identifier: GO:0140941
Synonyms: histone H4 methyl lysine(20) N-methyltransferase activity (H4-K20 specific); histone H4K20me methylase activity
Parent terms: is a histone H4K20 methyltransferase activity
